Zuclopenthixol
Homo sapiens, DSigDB

Evidence: ChEMBL activity

Targets (1):
- CYP1A2 (cytochrome P450 family 1 subfamily A member 2): AC50 15848.9 nM
